TERB1 (telomere repeat binding bouquet formation protein 1)
Homo sapiens, ChEA3 tissue library, adipose

Content: genes co-expressed with the factor in samples of this tissue

Co-expressed genes (300):
ZNF556, DAND5, RP11-624J6.2, ZNF716, CCDC150, HHLA1, AL354828.1, SFTPB, HRG, ADAM3A, ACBD7, NADSYN1, C4orf36, ABHD12B, FUT3, SCGB3A2, HERC2P8, HERC2P5, RP11-566K19.12, RP11-231P20.2, CRX, SLC26A8, HAMP, RP5-1000K24.2, CYSLTR1,
CFAP54, PRR19, GSG1, OPHN1, TMEM182, RHBG, HAP1, MOBP, GABRP, CA5A, MAST1, C13orf42, MYT1L, HHLA2, SH2D3A, BCL2L15, MAP3K15, SLC28A2, HTR1D, RP11-240B13.2, SLC13A5, SLC9A4, RP11-208P4.1, XKR9, CEACAM22P,
CALB1, L2HGDH, LDHBP1, PTGES3L, NR1I3, HMGB1P39, CDHR4, PCDH11Y, CTC-539A10.7, PARP15, CTB-134H23.3, SULT2A1, UTS2B, REXO1L1P, ZNF774, CFAP74, ORC4, SULT1B1, SPC25, SLC35E3, TCF23, RPL39L, PACRGL, CFAP97D1, CHRNB4,
LRRK1, IZUMO2, RP11-570L14.1, ATP9B, MAS1, CYP8B1, AC110926.4, OR7E94P, SLC5A5, LRRC57, PCDH11X, TMEM212, ELOCP33, RIMS2, ZKSCAN3, LRTOMT, ITIH6, ASTN2, PRR23B, MAB21L3, CHST9, FSIP2, STRC, AL356289.1, ZNF620,
RP11-153M7.3, SLCO1A2, GOLGA6L7, MTND2P12, GNRHR2, NOS2P3, ADGRG4, GPR82, BCL2L14, RPS6P20, CFAP92, RP11-331G2.6, OR7D2, POU2AF1, KCNA7, MTCO1P1, KPNA5, VSIG1, PCDHA9, MROH7, PRR27, FTO, MTND5P32, STMND1, RP11-153I24.5,
IYD, AL023806.1, OLA1P3, AC111200.2, OR4A14P, P2RX5-TAX1BP3, SPATA31A7, MORC4, MCF2L2, ZNF554, MDS2, NOS1, NIBAN3, TMEM45A, CYP2B6, NCMAP, RNFT2, IGHVII-30-43, GABRB2, SLC27A5, TBC1D8B, MTND5P19, SLC19A4P, HELB, CCDC27,
SPATA31D2P, PCSK5, POU3F4, ATXN3, DCDC1, RP11-382D8.5, SV2C, MTND5P35, RASEF, RP4-701O16.5, AP006285.1, AP006285.2, AGBL4, ZNF665, AL354828.2, IDO2, SPIRE2, ADAMTSL3, AGBL1, KLF2P4, GPX5, E2F3P2, RP11-169L17.3, ELMOD1, TSPAN10,
SGSM1, FRK, MTND5P13, SLC44A3-AS1, FAR2P1, MGC2752, RP11-1217F2.9, ATP1B4, ADAM29, WDR87, C12orf76, GPR12, FAM227A, PLEKHS1, RP11-339B9.1, MUC17, KCTD19, MTCYBP13, AC009967.3, HNRNPA1P40, TMEM52B, ZNF793, UGT3A1, BLOC1S6, ADGRF1,
AC009299.4, MIPOL1, LPAL2, PEX26, GYG2P1, MTND5P12, RP11-526A4.1, TNFRSF9, KLHL33, TBX10, GOLGA6L1, AC012513.4, ZNF713, NEDD4, PGM5P2, C2orf81, POU5F1, ARMC10, IL40, AP1S3, FAM221B, STK33, HNRNPA3P13, MTND1P14, GNG4,
CLNK, HTR1E, TMEM116, RP11-809N15.3, MROH3P, CATSPERG, CASP14, KCNK10, MORN3, SLC6A20, RP1L1, ANKRD30B, CCDC125, CTD-2521M24.4, RP11-390M11.1, DGKB, FAM228B, UNC80, CYP3A43, MSANTD1, GABRB3, MUC7, PTCHD1, KIF6, ANKRD36BP2,
DSG3, PDE4C, SVOP, RP11-432M8.5, RP11-209M4.1, CYP4F8, ZC3H11D, TMPRSS11BNL, RP11-702C7.2, SRRM1P3, C2CD3, AP005901.1, WFDC8, RP11-249L12.1, ST8SIA5, CALN1, ZNF519, MGAT4C, ZNF365, SPIB, KLK10, HYKK, TLCD3B, MS4A18, PSPN,
HYDIN, LINC02898, ZNF859P, KCNJ6, SLC12A3, LYPD5, CCER1, C5AR2, TDRD12, MTND5P27, WFDC1, EYA3, OR5AU1, MTCYBP24, STAC2, DMP1, VWA3B, ALOX12P2, HDGFL1, DAO, MTND5P1, SSX4, SSX4B, CDC20B, UPB1
